deirid neuron(WBbt:0006928)
Caenorhabditis elegans, WormEnrichr library Anatomic Associations WormBase 2018

Set type: genes associated with an anatomical structure

Genes (61):
- arl-13 (ADP-ribosylation factor-like protein 13B)
- asic-1 (Degenerin-like protein asic-1)
- atat-2 (Alpha-tubulin N-acetyltransferase 2)
- bas-1 (Aromatic-L-amino-acid decarboxylase)
- bbs-1 (BBSome complex member BBS1)
- bbs-2 (BBSome complex member bbs-2)
- bbs-8 (Tetratricopeptide repeat protein 8)
- cam-1 (Tyrosine-protein kinase receptor cam-1)
- cat-1 (Major facilitator superfamily (MFS) profile domain-containing protein)
- cat-2 (Biopterin-dependent aromatic amino acid hydroxylase family profile domain-containing protein;Tyrosine 3-monooxygenase)
- ceh-20 (Homeobox protein ceh-20)
- ceh-40 (Homeobox protein ceh-40)
- che-2 (WD_REPEATS_REGION domain-containing protein)
- che-3 (Cytoplasmic dynein 2 heavy chain 1)
- che-7 (Innexin)
- daf-7 (Dauer larva development regulatory growth factor daf-7)
- dat-1 (Sodium-dependent dopamine transporter)
- dop-2 (Dopamine receptor 2)
- dyf-11 (TRAF3-interacting protein 1)
- dyf-6 (Intraflagellar transport protein 46 homolog)
- egl-36 (Potassium voltage-gated channel protein egl-36)
- egl-43 (Zinc finger protein egl-43)
- exp-1 (Gamma-aminobutyric acid receptor exp-1)
- F08G12.1 (Rab-like protein 6)
- fmi-1 (Cadherin EGF LAG seven-pass G-type receptor fmi-1)
- gpa-14 (Guanine nucleotide-binding protein alpha-14 subunit)
- gpa-16 (Guanine nucleotide-binding protein alpha-16 subunit)
- hlh-13 (Helix-loop-helix protein 13)
- hlh-25 (Helix-loop-helix protein 25)
- ida-1 (Receptor-type tyrosine-protein phosphatase-like ida-1)
- inx-12 (Innexin-12)
- inx-3 (Innexin-3)
- inx-7 (Innexin;Innexin-7)
- mapk-15 (Mitogen-activated protein kinase 15)
- mir-124 (ncRNA)
- mtm-9 (Myotubularin-related protein 9)
- nas-3 (Zinc metalloproteinase nas-3)
- ncr-1 (NPC intracellular cholesterol transporter 1 homolog 1)
- octr-1 (G-protein coupled receptors family 1 profile domain-containing protein)
- osm-12 (BBSome complex member bbs-7)
- osm-6 (Intraflagellar transport protein 52 C-terminal domain-containing protein)
- pdf-1 (Pigment dispersing factor homolog pdf-1)
- pkc-1 (Protein kinase C;Protein kinase C-like 1B)
- sax-3 (Protein sax-3)
- snf-3 (Sodium- and chloride-dependent betaine transporter)
- sulp-2 (STAS domain-containing protein)
- tba-9 (Tubulin alpha chain)
- tbb-4 (Tubulin beta-4 chain)
- tiam-1 (DH domain-containing protein)
- trpa-1 (Ion transport domain-containing protein;Transient receptor potential cation channel subfamily A member 1 homolog)
- tsp-17 (Tetraspanin-17)
- tub-1 (Tubby protein homolog 1)
- twk-46 (Two pore potassium channel protein sup-9)
- tyra-3 (G-protein coupled receptors family 1 profile domain-containing protein)
- unc-103 (Cyclic nucleotide-binding domain-containing protein;Potassium voltage-gated channel unc-103)
- unc-115 (Actin-binding lim zn-finger protein limatin involved in axon guidance)
- unc-32 (V-type proton ATPase 116 kDa subunit a 1)
- unc-53 (Adapter protein unc-53;Calponin-homology (CH) domain-containing protein)
- unc-73 (CRAL-TRIO domain-containing protein;DH domain-containing protein;Rho guanine nucleotide exchange factor 26;Triple functional domain protein)
- unc-9 (Innexin;Innexin unc-9)
- ztf-6 (Zinc finger protein ztf-6)
